# Mpnd (MPN domain containing)

Organism: Mus musculus
Source: TFLink, small- and large-scale evidence

Targets (10):
- Gm10717
- Ccdc107 (coiled-coil domain containing 107)
- Mt-Cyb
- Gm10715
- Gm10720
- Mtnd1
- Gm10722
- Gm11168
- Gm21738
- Gm10719
